# regulation of protein glycosylation (GO:0060049)

Organism: Danio rerio
Source: FishEnrichr library GO Biological Process GeneRIF Predicted zscore
Set type: genes predicted for the term from their co-expression with genes already linked to it

Genes (73):
ajuba, akt2, alcamb, arf1, aspm, aurkb, cdk2, cemip2, cers2b, csad, ctnna1, ctsba, cyp2aa9, dld, dvl2, eif3ha, ephb4b, esco2, fbl, fgfr1a, frem1b, fzd7a, gli2a, gpc4, greb1,
gspt1l, hcfc1a, heatr1, hells, hoxb1a, iars1, igf2bp1, inppl1a, krt8, lama1, lamb1a, meox1, metap2b, mkks, mthfd1b, ncaph, nolc1, nucleolin, paics, pard6gb, pcna, pes1, pitpnaa, plod1a, prim1,
prpf8, prps1a, racgap1, rarab, ror2, ruvbl2, ryk, sae1, sec13, sec31a, selenoh, smarca4a, smo, smyd5, snu13b, ssrp1a, top2a, ttk, utp25, vangl2, wee1, yap1, ybx1
